Klinefelter Syndrome
Homo sapiens, Enrichr library DisGeNET

Set type: genes associated with a disease
Resource: https://www.disgenet.org

Genes (77):
AMH, ANOS1, AOC1, AR, ARHGEF7, ASCC1, AURKC, AXL, AZGP1, BBS1, BRD2, CD40, CFTR, CHD7, CP, DAZ1, DLK1, ESRRB, FGF8, FGFR1, FMR1, FSHB, GK, GNRH1, GNRHR,
HT, IKBKG, IL1RAPL1, INHA, INHBA, INSL3, IQCB1, KISS1, KISS1R, KLK3, LEP, LEPR, LSM6, MPZ, NDN, NFKB1, NR0B1, NR5A1, NRP1, NRP2, NSMF, OTC, PCDH10, PDE5A, PMP22,
POLR3A, POLR3B, POMC, PROK2, PROKR2, PROP1, RABGAP1L, RBMY1HP, SERPINA1, SERPINA4, SERPINE1, SEZ6L2, SHBG, SHOX, SLC10A7, SLC6A8, SOX2, SOX9, SRY, STAR, STS, TAC3, TACR3, TAOK2, TUBB3,
UCHL1, XIST
